Organism: Homo sapiens
Source: Alliance of Genome Resources disease annotations
Evidence codes: IAGP association of genotype and phenotype; IDA direct assay; IEA electronic annotation; IEP expression pattern; IGI genetic interaction; IMP mutant phenotype

Associated genes (100):
- MIR122 (microRNA 122): marker, IEP PMID:22105316
- PDCD1 (programmed cell death 1): implicated, IAGP PMID:20700634; IAGP PMID:28667037; IDA PMID:31770816; 2 more | marker, IEP PMID:31770816; IEP PMID:22634051; IEP PMID:28983583
- TAP1 (transporter 1, ATP binding cassette subfamily B member): marker, IEP PMID:21843574
- CTLA4 (cytotoxic T-lymphocyte associated protein 4): implicated, IAGP PMID:16489681; IAGP PMID:15452244
- NCR1 (natural cytotoxicity triggering receptor 1): marker, IEP PMID:26291078; IEP PMID:28328926; IEP PMID:29625837
- CTNNB1 (catenin beta 1): marker, IEP PMID:25536643
- SAMHD1 (SAM and HD domain containing deoxynucleoside triphosphate triphosphohydrolase 1): implicated, IAGP PMID:24317272
- TGFB1 (transforming growth factor beta 1): implicated, IAGP PMID:28700046
- HLA-DQB1 (major histocompatibility complex, class II, DQ beta 1): implicated, IAGP PMID:29979894; IAGP PMID:29042702; IAGP PMID:16237774; 2 more
- EFTUD2 (elongation factor Tu GTP binding domain containing 2): implicated, IAGP PMID:34436958
- KLRC1 (killer cell lectin like receptor C1): marker, IEP PMID:28328926
- IL12B (interleukin 12B): implicated, IAGP PMID:25469587
- FASLG (Fas ligand): marker, IEP PMID:12526294
- CCND2 (cyclin D2): marker, IEP PMID:33320844 | implicated, IAGP PMID:20414251
- TNF (tumor necrosis factor): implicated, IAGP PMID:27644568; IAGP PMID:12915457
- NFKBIA (NFKB inhibitor alpha): implicated, IAGP PMID:29093318; IAGP PMID:25223483
- CD274 (CD274 molecule): marker, IEP PMID:26266813
- IL33R (interleukin 33 receptor): marker, IEP PMID:28381383; IEP PMID:27180842
- CXCL8 (C-X-C motif chemokine ligand 8): marker, IEP PMID:26265888; IEP PMID:23890815
- CCR5 (C-C motif chemokine receptor 5): implicated, IAGP PMID:17063508; IAGP PMID:27892677; IAGP PMID:29239247
- IFNL4 (interferon lambda 4 (gene/pseudogene)): implicated, IAGP PMID:28732143; IAGP PMID:25740255
- EIF2AK2 (eukaryotic translation initiation factor 2 alpha kinase 2): implicated, IMP PMID:11861827
- C2 (complement C2): implicated via orthology, IEA based on C2 (Rno)
- FAS (Fas cell surface death receptor): marker, IEP PMID:12526294
- UGT1A6 (UDP glucuronosyltransferase family 1 member A6): implicated, IAGP PMID:29239247
- IFNA2 (interferon alpha 2): implicated, IAGP PMID:22610944; IDA PMID:8509638
- TREM1 (triggering receptor expressed on myeloid cells 1): marker, IEP PMID:27328755
- IDO1 (indoleamine 2,3-dioxygenase 1): marker, IEP PMID:28465467
- IFNG (interferon gamma): marker, IEP PMID:26684441; IEP PMID:28465467
- UGT1A1 (UDP glucuronosyltransferase family 1 member A1): implicated, IAGP PMID:29239247
- HLA-DPB1 (major histocompatibility complex, class II, DP beta 1): implicated, IAGP PMID:27051043; IAGP PMID:19349983; IAGP PMID:21310144; 9 more
- MBL2 (mannose binding lectin 2): implicated, IAGP PMID:16231358; IAGP PMID:27824315
- EIF2AK3 (eukaryotic translation initiation factor 2 alpha kinase 3): marker, IEP PMID:26234401
- IL21 (interleukin 21): implicated, IAGP PMID:29879024; IAGP PMID:23354321 | marker, IEP PMID:26840345; IEP PMID:25243706; IEP PMID:28500636
- VDR (vitamin D receptor): implicated, IAGP PMID:16733893; IAGP PMID:19693091
- IL32 (interleukin 32): implicated, IMP PMID:30115930 | marker, IEP PMID:22687868
- IL18 (interleukin 18): implicated, IAGP PMID:27429592; IAGP PMID:19466545; IAGP PMID:27470888
- CD1D (CD1d molecule): marker, IEP PMID:29643189
- DOCK8 (dedicator of cytokinesis 8): implicated, IAGP PMID:32297155
- FOXP3 (forkhead box P3): marker, IEP PMID:21086571; IEP PMID:18673437; IEP PMID:21489307
- CXCL10 (C-X-C motif chemokine ligand 10): implicated, IAGP PMID:18325387 | marker, IEP PMID:18234638; IEP PMID:30660173
- MIR146A (microRNA 146a): marker, IEP PMID:23698745
- IL6 (interleukin 6): implicated, IAGP PMID:27268603
- CYP27B1 (cytochrome P450 family 27 subfamily B member 1): implicated, IAGP PMID:22963605
- ZC3H12A (zinc finger CCCH-type containing 12A): implicated, IMP PMID:31926181
- TLR2 (toll like receptor 2): marker, IEP PMID:25337250; IEP PMID:25771704; IEP PMID:28414577
- PLAU (plasminogen activator, urokinase): marker, IEP PMID:18691743
- IL2RB (interleukin 2 receptor subunit beta): marker, IEP PMID:29307521
- CD68 (CD68 molecule): marker, IEP PMID:9699943
- PLAUR (plasminogen activator, urokinase receptor): marker, IEP PMID:18691743
- KIR3DS1 (killer cell immunoglobulin like receptor, three Ig domains and short cytoplasmic tail 1): implicated, IGI PMID:29032460; IAGP PMID:29330418; IAGP PMID:31977279; 5 more
- HLA-DRB1 (major histocompatibility complex, class II, DR beta 1): implicated, IAGP PMID:16883532; IAGP PMID:16094724; IAGP PMID:16237774
- TNFSF13B (TNF superfamily member 13b): marker, IEP PMID:30660173
- PPP1R15A (protein phosphatase 1 regulatory subunit 15A): marker, IEP PMID:26234401
- PREX2 (phosphatidylinositol-3,4,5-trisphosphate dependent Rac exchange factor 2): marker, IEP PMID:25151370
- IFNAR2 (interferon alpha and beta receptor subunit 2): implicated, IAGP
- CCL5 (C-C motif chemokine ligand 5): implicated, IAGP PMID:23336202; IAGP PMID:22576913; IGI PMID:19017985 | marker, IEP PMID:17711627
- KRT18 (keratin 18): marker, IEP PMID:20334631; IEP PMID:28579343
- IL10RB (interleukin 10 receptor subunit beta): implicated, IAGP
- MIR155 (microRNA 155): marker, IEP PMID:29349567; IEP PMID:30735455
- IL12A (interleukin 12A): marker, IEP PMID:26062743
- MTHFR (methylenetetrahydrofolate reductase): implicated, IAGP PMID:18222012
- MAP4K4 (mitogen-activated protein kinase kinase kinase kinase 4): marker, IEP PMID:21196414
- TERT (telomerase reverse transcriptase): implicated, IAGP PMID:29507683
- LEPR (leptin receptor): marker, IEP PMID:17060687
- IL10 (interleukin 10): implicated, IAGP PMID:27644568
- IL27 (interleukin 27): marker, IEP PMID:26925776; IEP PMID:22766719; IEP PMID:19081304
- MPL (MPL proto-oncogene, thrombopoietin receptor): marker, IEP PMID:23157389
- PRDM1 (PR/SET domain 1): marker, IEP PMID:31100710
- ADAR (adenosine deaminase RNA specific): implicated, IAGP PMID:24351124
- STAT2 (signal transducer and activator of transcription 2): marker, IEP PMID:30842274
- STAT4 (signal transducer and activator of transcription 4): implicated, IAGP PMID:25829184
- IFNL1 (interferon lambda 1): marker, IEP PMID:21957142
- GPT (glutamic--pyruvic transaminase): marker, IEP PMID:28007350; IEP PMID:29279233
- TLR4 (toll like receptor 4): marker, IEP PMID:28414577
- CCL4 (C-C motif chemokine ligand 4): marker, IEP PMID:21914058
- HLA-DPA1 (major histocompatibility complex, class II, DP alpha 1): marker, IEP PMID:30267609 | implicated, IAGP PMID:29300980; IAGP PMID:27051043; IAGP PMID:28275747; 1 more
- CCR3 (C-C motif chemokine receptor 3): marker, IEP PMID:19185001
- CD163 (CD163 molecule): marker, IEP PMID:26339412
- APOE (apolipoprotein E): implicated, IAGP PMID:20961200
- MYD88 (MYD88 innate immune signal transduction adaptor): marker, IEP PMID:28370778
- TLR9 (toll like receptor 9): implicated, IAGP PMID:25388852; IAGP PMID:30453064 | marker, IEP PMID:19513613; IEP PMID:18215354; IEP PMID:24622882; 1 more
- TLR3 (toll like receptor 3): implicated, IAGP PMID:22825813; IAGP PMID:23076446; IAGP PMID:26024592; 1 more
- STING1 (stimulator of interferon response cGAMP interactor 1): implicated, IDA PMID:30593207
- ZFHX3 (zinc finger homeobox 3): marker, IEP PMID:20534899
- IL4 (interleukin 4): implicated, IAGP PMID:26281177; IAGP PMID:28051794 | marker, IEP PMID:21331994
- JAK1 (Janus kinase 1): implicated, IAGP PMID:22901011
- CCL2 (C-C motif chemokine ligand 2): marker, IEP PMID:26281331
- CA9 (carbonic anhydrase 9): implicated, IAGP PMID:32297155
- IL2 (interleukin 2): implicated, IAGP PMID:19105930 | marker, IEP PMID:25968473
- ITIH4 (inter-alpha-trypsin inhibitor heavy chain 4): marker, IEP PMID:24836184
- XRCC1 (X-ray repair cross complementing 1): implicated, IAGP PMID:23454624
- IFNGR1 (interferon gamma receptor 1): implicated, IAGP
- CEMIP2 (cell migration inducing hyaluronidase 2): implicated, IAGP PMID:22610944
- IL33 (interleukin 33): marker, IEP PMID:27180842
- KEAP1 (kelch like ECH associated protein 1): marker, IEP PMID:22459801
- TNFAIP3 (TNF alpha induced protein 3): implicated, IAGP PMID:28784141
- HLA-DQA1 (major histocompatibility complex, class II, DQ alpha 1): implicated, IAGP PMID:20718347; IAGP PMID:16883532; IAGP PMID:17845309; 5 more
- APOA1 (apolipoprotein A1): marker, IEP PMID:21726101; IEP PMID:25115832; IEP PMID:27015844
- KLRK1 (killer cell lectin like receptor K1): implicated, IAGP PMID:20648603

Shown not to apply (7):
- HLA-DQA1 : not implicated, IAGP PMID:24510573
- HLA-DQB1 : not implicated, IAGP PMID:28267888
- TGFB1 : not implicated, IAGP PMID:28700046
- PDCD1 : not implicated, IAGP PMID:25736598
- IL10 : not implicated, IAGP PMID:27644568
- TNF : not implicated, IAGP PMID:27644568
- MTHFR : not implicated, IAGP PMID:18222012

Disease: hepatitis B
A viral hepatitis that results in inflammation located in liver, has material basis in Hepatitis B virus (Orthohepadnavirus hominoidei), which is transmitted by sexual contact, blood transfusions, or fomites like needles or syringes. The infection has symptom fever, fatigue, loss of appetite, nausea, vomiting, abdominal pain, clay-colored bowel movements, joint pain, and jaundice.
Identifier: DOID:2043
Synonyms: hepatitis B infection; hepatitis B virus infection
Parent terms: is a Hepadnaviridae Infections; is a Human Viral Hepatitis
